abnormal cerebral cortex morphology
Mus musculus (genes given as human orthologs), Harmonizome dataset MPO Gene-Phenotype Associations

any structural anomaly of thin layer of grey matter on the surface of the cerebral hemisphere that develops from the telencephalon and folds into gyri; it is responsible for intellectual faculties and higher mental functions (Mammalian Phenotype Ontology, MP_0000788)

Link: http://www.informatics.jax.org/searches/Phat.cgi?id=MP:0000788
Set type: phenotype
Association: gene-phenotype associations from phenotyping studies of knockout mice
Measurement: association by various assays depending on phenotype

Genes (209):
ABI2, ABL2, ADCY1, ADGRG1, AK7, AP3B1, APAF1, APC2, APOE, ARFGEF2, ARHGAP33, ARHGAP35, ARHGAP5, ARL6, ARX, ASPM, ATP2B2, ATP7A, ATRN, B4GALT2, BASP1, BBS1, BBS2, BBS4, BDNF,
BHLHE22, BRAF, CADM1, CASP6, CASP9, CCDC88A, CD40LG, CD81, CDK5, CDK5R1, CDK5RAP2, CDKN1B, CDON, CELSR3, CFL1, CHD7, CHL1, CHN1, CHRNA7, CLCN3, CLCN7, CLN3, CNR1, CNTN6, COL4A1,
CUX2, CXCR4, CYCS, DAB1, DISC1, DMRT3, DMRTA2, DNAAF2, DNAH5, DOCK3, DYRK1A, E2F5, EGFR, EMX2, EPG5, EPHA4, ERBB3, ESR2, FARP2, FEZF2, FGF2, FKRP, FOXC1, FOXG1, FRS2,
FYN, FZD3, GAD1, GAP43, GCLM, GDF7, GLI3, GM2A, GNB1, GRIN2B, HAP1, HSD17B2, HSD17B7, HSPA5, HTT, HYDIN, ID4, IGF2BP1, ITGA5, ITGA6, JAM3, KALRN, KAT6B, KCNA1, KIF14,
KIF20B, KIF2A, KLF7, L1CAM, LAMC1, LEF1, LHX2, LHX6, LIG4, LILRB3, LLGL1, LMNB1, LMNB2, LMO4, LMX1B, LRP8, LRRTM1, MAN2B1, MAN2C1, MANBA, MAOA, MAP1B, MAP3K12, MAPK8IP3, MAPT,
MARCKS, MARCKSL1, MBOAT7, MCPH1, MECP2, MKKS, MKS1, MSI1, MYCBP2, MYH10, NAGLU, NAPA, NDE1, NFIX, NPAS3, NPC1, NR2F1, NRDC, NTRK2, OPHN1, OTC, OTX1, OTX2, PAFAH1B1, PAH,
PAX6, PCMT1, PEX11B, PEX13, PEX2, PEX5, PEX7, PINK1, PLAUR, PLXNA4, POLB, POMGNT1, POU3F3, PPARGC1A, PPT1, PRKAB1, PRNP, PROS1, PSEN1, PTPRA, RDH10, RELN, RIMS1, RPS7, SEMA3A,
SLC6A4, SLX4, SMARCA1, SMPD1, SNAP25, SOCS7, SOD2, SOX11, SOX2, SS18L1, STAMBP, STXBP3, SUZ12, TENM2, TNF, TOP2B, TP53BP2, TP73, TTL, TUBA1A, TUBB2B, UBE3A, UCHL5, USP18, VAC14,
WASF1, XRCC4, YWHAE, ZBTB18, ZDHHC13, ZDHHC17, ZIC2, ZIC3, ZIC5
